Organism: Homo sapiens
Source: CellMarker 2.0
Tissue: Uterine cervix
Condition: normal

Marker genes (3):
- VIM (vimentin): experiment (PMID 33645544)
- FN1 (fibronectin 1): experiment (PMID 33645544)
- CDH2 (cadherin 2): experiment (PMID 33645544)

Cell type: Mesenchymal cell, Uterine cervix
Cell Ontology: CL:0008019
Papers: Integrating imaging and RNA-seq improves outcome prediction in cervical cancer. The Journal of clinical investigation 2021 (PMID 33645544)
